pre-mRNA binding
Gallus gallus, Gene Ontology annotations

Binding to a pre-messenger RNA (pre-mRNA), an intermediate molecule between DNA and protein that may contain introns and, at least in part, encodes one or more proteins. Introns are removed from pre-mRNA to form a mRNA molecule.

Identifier: GO:0036002
Parent terms: is a RNA binding
Child terms with annotated genes: pre-mRNA 5'-splice site binding (2); pre-mRNA 3'-splice site binding (3); histone pre-mRNA stem-loop binding (2); pre-mRNA intronic binding (9)
Aspect: molecular function
Evidence codes: IBA biological aspect of ancestor; IEA electronic annotation; ISS sequence or structural similarity

Genes annotated directly (3):
- ARGLU1 (arginine and glutamate rich 1): enables, ISS; IEA
- RBM22 (RNA binding motif protein 22): enables, IBA; IEA; ISS
- ZC3H14 (zinc finger CCCH-type containing 14): enables, IEA; ISS

Genes annotated directly: enables, IEA (8):
- HNRNPU (heterogeneous nuclear ribonucleoprotein U)
- DDX5 (DEAD-box helicase 5)
- CELF4 (CUGBP Elav-like family member 4)
- TRA2B (transformer 2 beta homolog)
- SF3B1 (splicing factor 3b subunit 1)
- SRSF2 (serine and arginine rich splicing factor 2)
- SRSF6 (serine and arginine rich splicing factor 6)
- PTBP1 (polypyrimidine tract binding protein 1)

Further genes annotated to more specific terms (16):
- ELAVL4 (ELAV like RNA binding protein 4)
- EP300 (E1A binding protein p300)
- FAM179B (family with sequence similarity 179 member B)
- LOC101749377 (heterogeneous nuclear ribonucleoprotein L-like)
- LOC422901
- RBM20 (RNA binding motif protein 20)
- RBM24 (RNA binding motif protein 24)
- RBM41 (RNA binding motif protein 41)
- RNPC3 (RNA binding region (RNP1, RRM) containing 3)
- SLBP (stem-loop histone mRNA binding protein)
- SLU7 (SLU7 homolog, splicing factor)
- SNRPC (small nuclear ribonucleoprotein polypeptide C)
- SOX9 (SRY-box 9)
- TARDBP (TAR DNA binding protein)
- U2AF1 (U2 small nuclear RNA auxiliary factor 1)
- ZRSR2 (zinc finger CCCH-type, RNA binding motif and serine/arginine rich 2)
